E-selectin (SELE)
Therapeutic Target Database, clinical trial target

Gene: SELE
Synonyms: Leukocyte-endothelial cell adhesion molecule 2; LECAM2; Endothelial leukocyte adhesion molecule 1; ELAM1; ELAM-1; CD62E antigen; CD62E; CD62 antigen-like family member E
Function: Mediates in the adhesion of blood neutrophils in cytokine-activated endothelium through interaction with SELPLG/PSGL1. May have a role in capillary morphogenesis. Cell-surface glycoprotein having a role in immunoadhesion.

Drugs by highest clinical status
Phase 3: GMI-1271 (inhibitor); GMI-1070 (inhibitor)
Phase 2/3: CY-1503 (modulator)
Phase 2a: Bimosiamose (inhibitor)
Phase 1: PF-07209326; GMI-1359
Discontinued in Phase 1: SMART anti-E/P selectin (modulator)
Terminated: GI-270384X (modulator)
Investigative: Efomycine M (inhibitor); 1na (inhibitor); O-Sialic Acid (inhibitor); Fucose (inhibitor)
